# clitoral hypoplasia

Organism: Homo sapiens
Source: Harmonizome dataset HPO Gene-Disease Associations
Set type: phenotype
Association: gene-phenotype associations by mapping disease genes to disease phenotypes
Measurement: association by data aggregation

Developmental hypoplasia of the clitoris. (Human Phenotype Ontology, HP_0000060)

Genes (7):
PORCN, WNT5A, B3GLCT, SNRPN, ROR2, POC1A, NDN

Link: http://compbio.charite.de/hpoweb/showterm?id=HP:0000060
